Set: intracellular non-membrane-bounded organelle
Species: Homo sapiens
Database: Harmonizome dataset COMPARTMENTS Experimental Protein Localization Evidence Scores
Description: Organized structure of distinctive morphology and function, not bounded by a lipid bilayer membrane and occurring within the cell. Includes ribosomes, the cytoskeleton and chromosomes. (Gene Ontology, GO_0043232)
Set type: cellular component
Association: protein-cellular component associations by integrating evidence from experimental studies
Measurement: association by data aggregation

Genes (1641):
RRP1, NOLC1, RRP1B, PCNT, KRI1, NOP58, DTNBP1, UTP6, DDX21, NES, EBNA1BP2, SEPTIN9, CDK5RAP2, CFAP97, TCOF1, NSRP1, KRR1, SUGCT, BCLAF1, SKA1, ACTN1, ACTN4, SLC35F4, RIMKLA, SMU1,
MPHOSPH10, ANAPC4, PSMD12, DCXR, RIF1, CTSB, IP6K1, NFKBIE, RHBDD3, ZNF519, NDE1, NECTIN3, USP36, CLYBL, MAP4, ANKMY2, UBTF, ZNF592, PCM1, TUT4, BMS1, TEKT2, TMEM131, INPP4B, USF3,
WDR3, EPS15L1, PCYT2, NOP14, CDHR3, NOP53, DKC1, TTI2, FHL2, FTH1, FLNA, RSL1D1, ODF2L, NOP2, PUM3, ZSCAN1, SUPT20H, CCDC59, KRT13, COL11A1, CLK4, SPATA32, TSPAN33, KARS1, PDCD11,
CFAP95, NAP1L1, SLC24A1, EXOSC9, NOC2L, IFI16, NIFK, NOP56, SHMT2, CEP170, NCAPH, C10orf95, EIF3F, MKKS, POLR1F, TTF1, PGM2, CALD1, ACAP2, TBL3, POLR1A, CCDC86, EXOC4, ZNF766, ANKRD40,
SLC10A3, POFUT3, MRM2, RAD51, INTS4, MPP1, SURF2, SURF6, CCDC136, KDM5D, ETV4, LUZP1, BRF2, RRP15, GINM1, SIRAL1, ZNF347, GTPBP4, PCGF5, ADAMTS20, CD74, CANT1, RPUSD3, TACC3, MKI67,
DNTTIP2, HAS3, TNFAIP1, TOP6BL, ZNF189, ARHGAP11A, FABP2, NUDT6, ZNF800, NME8, C8orf48, LIMA1, KRT24, PDLIM7, KIAA1671, CRBN, SRFBP1, BTD, GNL2, NSMAF, BPGM, NPM1, BYSL, ZNF507, SLC60A2,
MED24, SEPTIN2, HMGXB3, ZCCHC7, PLEC, FNBP1, RPL22L1, SRPX2, TIPARP, PLPP4, AKAP4, NUCLEOLIN, NCSTN, ZDHHC18, ACTL9, SYNJ2, PTPRE, IFT20, WDR37, VIM, SUB1, SMARCA4, MEOX1, POLR2F, OSCP1,
CDKN2A, XRN2, POLR1G, FMR1NB, DDX18, TERB2, RESF1, LRRC71, PNPLA1, WDR93, CCDC40, KIFAP3, ACTL6B, PES1, NUTF2, FSAF1, USP47, ADD1, KRT80, CCDC137, SPIB, CC2D1A, SEPTIN12, BRIX1, EFNB1,
KNOP1, CPS1, CRTAP, AAAS, ZNF112, PRKAR2B, PHACTR4, PHACTR2, ERGIC2, GSDMC, DLGAP5, PTPN18, LYAR, CHMP5, LRRC23, CCDC175, BBOF1, PSMB7, PSMB4, PSMB3, SNAP91, PIMREG, TP53I3, LRIF1, DENND2B,
GPATCH2, TTC28, TTC27, MCL1, SORBS1, FKBP14, FKBP15, FKBP11, FBXO11, STEEP1, MAP1S, CCP110, ILF3, NGLY1, NDEL1, PCSK7, PGLS, DYNC1I2, LAMB3, MPHOSPH9, MPHOSPH8, MPHOSPH6, MGA, RSRC2, ARHGAP40,
NUP107, CDC42EP3, CDC42EP2, CDC42EP1, CDC42EP4, XRCC4, OPTN, REG1A, REG1B, OSR1, SERPINB1, EXD3, EXD2, KLHDC4, HDDC2, GPR142, RIN2, ZNF415, GLIPR2, ACTN2, EZR, HEMK2, GPR157, TSPAN12, ALG2,
TRAPPC14, RDM1, KLHL18, MEAF6, NOTCH3, IFT43, CAPS2, ADIPOR2, IGBP1, EFCAB13, EFCAB14, WDR12, WDR18, FAM204A, KCTD17, CHMP6, EEIG2, AGPS, NSD2, ANAPC5, ANAPC7, PSMD10, PSMD13, RTF2, LEUTX,
EXOSC10, MOB2, CHPF, ZFHX4, DENND10, TRIM3, TRIM2, SIPA1, NLE1, CYTH1, TAF4B, AEN, CEP128, FSD1L, MRPS9, LSM6, PLCD1, H1-2, SOS1, CAB39, RYK, BLOC1S6, SLC38A6, NCOA5, CISH,
FRYL, IDI1, UBXN11, FCHSD2, FANCG, FANCL, CTSV, AFF4, PWP2, PWP1, RPAIN, PNO1, RPAP2, IP6K2, USP6NL, USP10, INPP1, RPL7A, TMTC2, TSPYL2, XIRP1, B4GALNT4, SIGLEC10, KIFC1, TNKS2,
TXN2, AGAP2, YWHAG, LRRC7, RRP8, TNFRSF12A, SCNN1D, PPID, PPIB, CAMSAP1, TPPP3, KBTBD7, KBTBD2, FAM91A1, RBM23, RBM28, ARL2, ARL6, TSR2, DCTN2, DCTN3, DCTN6, KNTC1, SPTY2D1, ABCB6,
ABCB8, ZYG11B, ZNF276, ZNF275, ZNF274, MKNK2, LRP4, MAP2, MAP7, CAMLG, TOM1L2, MAPKAPK2, EXOC3-AS1, SGF29, CCDC106, NTMT2, KDM2A, TRAPPC8, WDCP, FOXM1, CDCA8, ZNF846, ZNF593, IGF2, SSB,
THYN1, SLC31A2, ZFP90, PTDSS2, OBSL1, WAPL, CEMIP, KLK10, MRPL17, MRPL18, RNF125, RTRAF, DDX24, TWSG1, P2RX4, ZCCHC10, FBH1, FBXW10B, PHF3, MRI1, DST, ZNF81, TRPC4AP, NFATC2, NFATC4,
HELQ, TEKT5, KIAA0753, MS4A8, ZNF140, ZNF146, NIT2, TYSND1, LIAT1, NUP153, NUP155, MAPK3, MAPK1, SYNPO, HSCB, ZNF428, P2RY11, SFR1, DDHD2, DAB2, RAB29, OGT, TMEM138, ANKFN1, COQ5,
CLDND1, RIC8B, PHF8, WWC2, PHF6, PHF2, RABAC1, C2CD4B, RPS26, RPS23, ATRX, CHMP1A, C22orf46P, ENTPD1, CAGE1, KIF3B, KIF3C, VHL, APBB3, DIAPH3, TRIM52, CEP192, TNFRSF21, GNL3L, ERCC5,
MRPS10, TMEM131L, PFKL, CTTNBP2NL, PAGE1, MBP, CKAP5, BCL2L1, NEGR1, FAM193B, SLAIN2, CPA4, CLMB, PHAF1, SRP54, SRA1, SPATA2, GTF3C1, CD99L2, GAR1, SIGIRR, CHID1, KXD1, NPFFR2, ABTB1,
CIPC, POLR3F, POLR3E, POLR3H, FOXJ2, MPND, OAZ1, EEF1D, RPL8, RPL9, RPL4, RPL5, RPL3, FEN1, ZNF622, ACVR1, HOOK3, OARD1, ZSCAN12, ZSCAN16, ENOX2, WDR47, MKRN2, C1orf159, LHFPL2,
VPS25, MRPS18C, EDF1, SUPT16H, SCML2, SCML1, PRAMEF12, PCNX4, RNFT1, DGCR8, ZNF787, ZNF786, SMIM20, PGS1, GLOD4, CNKSR1, TBC1D13, MXI1, OTUD7A, OTUD7B, KIF9, GPBP1, PRSS8, PXMP4, BTNL8,
COL21A1, TYMSOS, S100A13, TCTN3, TCTN1, SYNE2, UBQLN4, DAPK1, BMAL1, HEATR5B, MYBBP1A, EFCAB7, PSMD1, SPIRE2, KDM7A, CEP350, GANC, TRAPPC11, ATP2C1, CERS5, MAN1A2, ZFAND2B, DDX60, MALT1, NMT1,
AHDC1, EDN1, STON2, UTP3, VANGL1, ANKAR, PLAT, ZNF701, ZC3H14, RNF111, DHX9, XPC, PHLDA2, SMAD7, ERICH1, TCEA2, TCEA1, CUEDC1, ADNP, TARS2, CDC5L, NSUN5, VILL, ATOSA, ATOSB,
CFAP36, ASAP1, SRRM3, ARHGAP29, DYNC1LI1, KCNK6, SCAF11, GTF2F2, ALPK1, UBFD1, KIAA1549, LRRC40, LRRC47, FNDC9, CNTROB, LLGL1, SPG11, MARCKS, COIL, CCM2, KRT2, KRT8, TMCC1, TFAP2A, TFAP2C,
RPA1, RREB1, PHC3, CFAP410, THAP12, VAX1, GP1BA, PYCARD, APOB, VCF1, WASHC3, CCDC57, MIX23, NUFIP1, ALAS1, CDCA7L, APBA2, TTBK2, DFFA, MRPL40, NEK8, AURKA, ACADVL, AXL, MRPS23,
ESAM, ATP5PD, MPZL1, NHERF1, DTWD1, CPE, SPATS2L, CMTM6, TRDMT1, CLK3, ACVR2B, LYSMD4, C11orf68, MTCL2, PPP2R1B, PBXIP1, LIG1, MRM3, TMEM187, TMEM186, TAF5, FNIP2, PSMA3, PDCD7, RIOX2,
RPIA, ZNF670, ARL11, WDR74, PCF11, ZFP69, ZFP64, ZFP62, CALML5, PCIF1, NDOR1, PACRGL, PPDPF, DNAJC28, BAG2, UTP11, ABHD3, AKAP11, USO1, MRTO4, ZNF654, PPCS, PSPC1, TBC1D20, C1RL,
WDFY3, AK9, TBCA, EXOSC4, TULP3, INCENP, SKP2, LRRFIP2, PRRX1, ERP29, FAM53A, PARN, SLC7A5, IPO9, IPO4, STOX1, FADS3, CMPK1, CEP72, DLG3, GREB1L, PELO, PAFAH1B1, PAFAH1B2, STARD13,
CERCAM, SHLD2, NAE1, MMP9, NGDN, USP37, KIF26B, FSTL5, AKR1A1, TMX1, ZC3H8, ZC3H4, ERAL1, APOL6, LCP1, DDX10, LAMP2, NCAPG, TRPM2, BCAS4, CD82, ZBED5, SCAND3, GALNT11, KIAA0825,
PIK3R3, TICAM1, CECR2, ARL6IP6, PDGFA, SQLE, DGAT1, SZT2, SYTL5, SYTL4, SYTL3, MTRR, MSL3, EVC, MFN1, SVIL, PTPN6, PSMA1, ENKD1, AGPAT4, AGPAT2, UBR3, UBR4, NCKAP5, TEX35,
SMG7, SMG6, GRWD1, AHSA2P, GSTO2, GSTO1, KRABD3, KIF18A, KIF18B, EIF3L, EIF3A, NOL11, BARD1, DNAJB9, RNF141, NTAN1, INPP5B, INPP5J, VPS37A, HOMEZ, ADAM23, ADAM22, CPT2, PMS1, PMS2,
OSER1, SLC19A2, MED12L, NXF1, PGM1, PGM3, PPP1R12A, PPP1R12B, TAS2R42, KCTD6, KCTD4, SLC38A10, PXN, ESF1, USPL1, UAP1L1, MMP15, ZC2HC1A, SCLT1, ALG14, RIOK3, RIOK1, DDX59, DDX52, DDX50,
DDX51, DDX55, DNAH5, FAAP100, GNB5, CDCP1, BPTF, SS18L2, ZNF404, ZNF408, FLNB, DPH6, DCAF13, DCAF10, PAPSS1, TXN, HMMR, RPRD2, KLHL23, PSMD9, C2CD2L, SGMS1, PRC1, GTPBP10, AFG2B,
ZNF397, POPDC3, SPIN4, DDAH1, CRELD1, GALNT6, KIF1B, NSFL1C, LAS1L, COPB2, HPF1, POFUT1, SNX16, SNX15, SMTN, ZNF619, MAP4K3, NRG2, EIF4EBP2, PXK, ZFC3H1, STAG2, STN1, EEF1B2, IQSEC1,
XPO6, GIT2, SLIT2, QTRT2, PDE8B, MED8, MDN1, AMPD3, UTP18, TET1, RUSF1, PITX1, AXIN1, CSTB, ACADS, SUCO, NFE2, AMIGO3, EYA4, EYA2, SMARCB1, IGFN1, GPRC5B, RCN2, TRAF3,
TRAF6, POLR1B, ELL3, ELL2, DHRS1, DHRSX, EN1, MAP3K9, TLN1, STRN, FAM161B, TOP2A, FGF5, CMSS1, IDH3G, IQCB1, FLOT2, EMC3, BSDC1, ARID5A, MEAK7, EXOC1, EXOC6, CENPE, SSH3,
CENPU, MIF4GD, TRIB3, DHX34, ZNF768, ANKRD45, MRRF, KANSL3, KANSL1, RBM33, RBM39, SPAG1, TMEM132C, DNHD1, ARHGEF28, UBASH3B, SPRING1, C12orf43, CFAP54, PRDM1, NBEAL1, HARBI1, ZC4H2, ZNF263, VLDLR,
FTSJ3, BRME1, INTS6, MYL5, VPS50, CLEC16A, PBDC1, MAP2K5, BORA, DEMA1, GYS1, ETV6, THSD4, RETREG2, ZC3H15, BEGAIN, ATG4A, DPYSL2, TMC3, CFLAR, LARP4B, RAC1, UXT, DNAJA2, DNAJA1,
MRPL23, RAPH1, DGLUCY, CTPS1, CEP57, MYO10, ZFAND6, ZFAND1, EIF1AD, SMAD4, RASSF4, CHD3, CHD2, TTC4, CAPG, PRDM10, QRSL1, SBF2, DBN1, PSTK, NOVA1, PPP1R7, CAMSAP2, ACAT2, TPCN2,
CDK12, CDK16, BFSP1, FAM216A, MMP24, B3GNT5, YIF1A, CSKMT, RAB3IP, TRUB1, TMEM200C, LBX2, GET3, METTL25B, SLC44A2, ENGASE, C1D, WWC3, SMDT1, RNF8, SIRAL2, RAPGEFL1, HIPK1, LARP4, LARP6,
CDKN1B, PELP1, S100A3, S100A2, LONRF1, URB2, NUDCD2, NUDT17, STX8, STX6, RPS3A, LGI2, TMEM143, KIF2C, KIF2B, ENSA, SUSD6, CCDC38, CCDC34, PLK1, PLK4, MAGED2, ATP8B2, STC1, ZBTB33,
ZBTB37, TRIM46, TRIM41, PFDN1, PFDN2, PFDN5, RTN4R, MON2, HMGN5, HMGN2, MAD1L1, TTLL9, ZNF354A, SAXO6, WDR90, BMAL2, SHCBP1, C14orf39, NOC4L, PKN2, CSNK1D, EHBP1L1, SMIM8, SREBF2, ZNF320,
SLC28A3, DIMT1, SPNS1, ACTL7A, HEXD, CA13, CA11, RAB23, PPP2R3A, RABGAP1L, CEP97, COX10, UQCC6, TUB, CHCHD1, PNKP, TDRKH, SLC3A2, CTDP1, ZSCAN25, WDR55, MACIR, MFSD6, TACC1, TACC2,
ZNF557, RPL26L1, RPL34, ATF4, ATF3, ANKS6, BHLHE40, GFPT1, ECHDC3, TRA2A, DNTTIP1, KATNA1, KNSTRN, IRS1, GCKR, UBE2K, NAA10, UBE2T, LIPT2, ANKRD10, SUSD1, HAUS7, HAUS2, TNFAIP3, MARCKSL1,
RBM3, COA4, FBLN1, CYLD, ZNF185, VRK1, CRYL1, FAM184A, FBXO7, FLII, SIRT2, SIRT7, OFD1, SNAP25, SNAP29, CCT8, CCT5, STAG3, SWI5, LDLRAP1, TSEN15, SNX7, SNX5, NEU3, MED12,
MED16, HMGA1, SLC30A5, CNN3, FNDC7, DRAM2, RPL13A, APEX1, CLEC11A, RPP38, TCHHL1, RPP30, DENND5B, CEP152, CEP20, PROCA1, ZNF44, NOL8, NOL6, OLIG2, CDC45, CDC42, C6orf52, LCORL, APOA4,
SLC16A3, ARHGAP33, ARHGAP39, SLBP, HIF1A, ABCF3, ABCF2, PJA1, PRKAB1, LRCH1, LRCH2, ZNF106, PEX14, FAM174C, C19orf25, DCUN1D5, AVEN, RPS19BP1, ALS2, CCDC149, CCDC148, MT-ATP8, FAM3A, OSBPL3, ERMP1,
CCBE1, LMO7, ATPAF1, LARS2, ZNF75A, MARCHF7, GSKIP, TIAM2, ATG10, FRMD8, VSTM2L, FRMD1, GSTM3, MCM2, CCDC61, SLC25A48, OTULINL, ANKEF1, PDZD8, PACS1, ZBTB43, TREX1, MRPL53, DRC9, DSTYK,
ATXN2, MICALL1, PEAR1, EEFSEC, NIBAN2, DYNC1H1, RWDD4, MDH1, PDRG1, CASP8, DOLPP1, AKT1, KRT23, KRT20, NCF2, OSGIN2, MAP7D3, MAP7D1, IRAK4, ACVR1C, PDLIM4, PDLIM5, TTC39A, DYNC2I1, PPFIA3,
IER5, CYB561D2, BUD23, TMT1B, MBLAC2, ATXN7L2, CATSPERQ, LSM7, PCDHB4, RPAP3, TMTC3, CPNE3, ZNF668, ZNF669, OSBP, MCEE, PDIA5, FIRRM, TSG101, ATE1, CXXC5, HOMER2, THAP6, YOD1, CROCC,
TXNDC2, PRMT9, PRMT7, PRMT5, DHDH, DHX57, PRICKLE3, TMEM120B, ANKRD24, ADM, KALRN, N4BP1, N4BP2, HEATR3, HEATR1, DYRK1A, MTDH, SLC46A3, H1-10, SDR9C7, H1-0, FIGNL1, COBL, ADCK2, DUS3L,
CUTC, ATP11B, TRO, TSPOAP1, ARFGAP2, NPM3, NEK1, TMEM25, VWA5B2, PUS7L, BNIP2, WDR83, WDR89, USP28, C1orf50, JTB, NUAK1, NUAK2, FGD4, KEAP1, MEGF6, ZBTB5, CARD10, GLCCI1, MAPRE1,
OBI1, MED21, MED20, MED27, SEPTIN5, SEPTIN7, SEPTIN3, PARP2, ZCCHC9, ZCCHC2, RENBP, ARID3A, RAE1, NELL2, BTN3A3, GCLC, PKDCC, NYAP2, ATP6V1F, DTL, ATP6V1H, RELL1, ZNF16, RRN3, NFE2L2,
P3H1, ARAP2, ZC3H11A, CYB5R1, BCAR1, BCAR3, LURAP1L, CD2, NUSAP1, AACS, BAZ1B, ABCC8, ABCC4, GOLGA3, PTMS, RCOR3, SLFN13, CAMK4, CCDC117, MCM10, SIX1, RETSAT, EIF2B4, EIF2B5, FAM32A,
MYBL1, TARS1, MYCBP, NDRG1, NDRG2, NDRG4, SRSF5, SRSF9, CLNS1A, TIMCC, TIMM17B, PIGO, PIGR, NTRK3, TMA7, CRY1, MLH1, AKAP7, AKAP9, CETN3, PCLO, PHRF1, DNAJC8, DNAJC5, DNAJC6,
RNF157, CDK5RAP3, MTCL3, ANGPT4, TAOK2, SERGEF, ERBB3, SHC1, SMPDL3A, FRMD5, DPF2, VPS45, RRP36, ZRANB3, ATP9A, SNRPA, NCAN, DDX49, ZNF174, ZNF175, DDX47, DDX46, ELAVL1, LSM14B, HINT3,
SNORA25, RMC1, IFI27L2, TM6SF1, TXLNA, FEZ1, FEZ2, ATP6AP1, ATP6AP2, RBBP9, RBBP8, RBM34, RBBP5, MPRIP, THUMPD3, MLLT1, SYNJ1, CDC7, RPS11, EIPR1, IFT22, RNASEH1, DMP1, WDR35, DYNC2I2,
EIF4A2, KCNC4, GIGYF1, TLE1, AUNIP, TFPT, TFPI, LTBP1, LRWD1, REXO2, REXO4, CCDC15, ZNF280D, STAR, TRIM68, RAB15, WASL, RHOBTB1, INO80E, INO80C, LRP12, AGA, ZSWIM1, COL1A1, HMCN1,
BBLN, UTP23, RAB11FIP3, RAB11FIP5, FAR2, GAS6, SH3PXD2B, SMARCA2, MRPL4, MRPL3, IDO1, TMA16, ULBP3, UQCC1, HOXC8, RBMX2, POLR2G, POLR2C, ITFG1, SUMO1, ING1, TMEM17, PRSS12, UBLCP1, MTMR4,
TACSTD2, DEPDC1, DEPDC7, SCYL3, STXBP1, STXBP4, ICE2, ICE1, PRKCI, YJU2, ZNF573, RPL13, RPL18, RPL19, CENPB, CGREF1, PLEKHA4, BLTP1, JAZF1, CGNL1, TIFA, PODXL, CAPRIN2, A2M, COP1,
TRMT6, TRMT5, IWS1, TIMM13, RNF25, RNMT, CCDC127, CCDC125, STK24, DTYMK, KDM4A, CRACR2A, TAGLN2, MIS18BP1, NOP16, GSS, GSN, ATP2B1, NFATC3, NUB1, ID2, ID3, GLI3, ORC1, OSGEP,
CYB5B, CHLSN, MRPL34, RECQL5, GTSF1, GON7, NLK, MTMR11, PPM1E, PPM1B, GINS4, RMND5A, SPAG7, SANBR, SOCS7, SOCS6, PGRMC1, CMAS, SAMD15, STARD7, ARFIP2, DNAL4, DNAL1, GTF2E1, COPA,
GPR132, RAI14, PNPLA7, C21orf91, PRKRIP1, BRMS1, DPY19L3, TMEM115, SLC35A5, TOX4, METTL1, METTL5, MINDY1, ZNF687, NCAPD2, CCDC88C, DLK1, SMC6, LTV1, TXNRD1, MCM3, CRYBG1, IQGAP3, TOR1AIP1, MBIP,
STRN3, COL13A1, ANAPC11, MYC, TRMT1L, SPC24, CCDC66, TBC1D9, MRPS31, HSPA12B, FRMD4B, GATA3, TAF13, TAF1A, TEX264, VSIG4, CSK, SH3BP2, CYB5D2, BCO2, DTD1, AATF, ABHD14B, LY6K, BUD31,
XKR4, HJURP, ARMC9, TTK, DAP3, SRPK2, RPN1, DMAC2, TMEM42, SEPHS2, SNAPIN, ASRGL1, KIF5B, RPL26, RPL21, ATG5
